GOCC_RECOMBINATION_NODULE
Homo sapiens, MSigDB 2026.2.Hs, GO cellular component

recombination nodule

Exact source: GO:0005713

Members (6):
- C1orf146 (chromosome 1 open reading frame 146)
- M1AP (meiosis 1 associated protein)
- MLH1 (mutL homolog 1)
- MSH4 (mutS homolog 4)
- SHOC1 (shortage in chiasmata 1)
- TEX11 (testis expressed 11)
